Organism: Homo sapiens
Source: Gene Ontology annotations
Aspect: biological process
Evidence codes: IDA direct assay

Genes annotated directly (2):
- ST6GALNAC6 (ST6 N-acetylgalactosaminide alpha-2,6-sialyltransferase 6): involved in, IDA PMID:17123352
- ST6GALNAC3 (ST6 N-acetylgalactosaminide alpha-2,6-sialyltransferase 3): involved in, IDA PMID:17123352

Further genes annotated to more specific terms (14):
GALC, B3GALT1, B4GALT3, LCT, GBA1, B3GALT2, FA2H, UGCG, GAL3ST1, UGT8, PSAP, GBA2, GBA3, GLA

GO term: glycosylceramide metabolic process
The chemical reactions and pathways involving glycosylceramides, any compound formed by the replacement of the glycosidic hydroxyl group of a cyclic form of a monosaccharide (or derivative) by a ceramide group.
Identifier: GO:0006677
Synonyms: glycosylceramide metabolism
Parent terms: is a ceramide metabolic process; is a glycosphingolipid metabolic process
Child terms with annotated genes: glucosylceramide metabolic process (8); galactosylceramide metabolic process (6); glycosylceramide catabolic process (7)
